Organism: Danio rerio
Source: Gene Ontology annotations
Aspect: biological process
Evidence codes: IEA electronic annotation

Genes annotated directly (1):
- pdgfra: involved in, IEA

GO term: platelet-derived growth factor receptor-alpha signaling pathway
The series of molecular signals initiated a ligand binding to an alpha-type platelet-derived growth factor receptor (PDGFalpha) on the surface of a target cell, and ending with the regulation of a downstream cellular process, e.g. transcription.
Identifier: GO:0035790
Synonyms: alphaPDGF receptor signaling pathway; PDGF receptor-alpha signaling pathway; platelet-derived growth factor receptor-alpha signalling pathway
Parent terms: is a platelet-derived growth factor receptor signaling pathway
